Disease: Stevens-Johnson syndrome
Species: Mus musculus
Database: Rat Genome Database disease ontology annotations
Description: A skin disease that is characterized by ulceration of less than 10 percent of the surface area of the body. The disease is often precipitated by the use of medications, such as antibiotics or antiepileptics, or onset of infection.
Identifier: DOID:0050426
Synonyms: drug-induced Stevens-Johnson syndrome; Lyell's Syndrome; Lyell's Syndromes; Lyell Syndrome; Mycoplasma Induced Stevens Johnson Syndrome; Nonstaphylococcal Scalded Skin Syndrome
Parent terms: is a erythema multiforme; is a syndrome; is a Drug Eruptions; is a stomatitis
Evidence codes: IAGP association of genotype and phenotype; ISO sequence orthology

Genes annotated directly (47):
- Alb (albumin): ISO from CTD PMID:12239465
- Apcs (amyloid P component, serum): ISO from CTD PMID:34142820
- C1qa (complement component 1, q subcomponent, alpha polypeptide): ISO from CTD PMID:34142820
- C1qc (complement component 1, q subcomponent, C chain): ISO from CTD PMID:34142820
- Cav1 (caveolin 1, caveolae protein): ISO from CTD PMID:25811541
- Celf2 (CUGBP, Elav-like family member 2): ISO from CTD PMID:25811541
- Cfhr1 (complement factor H-related 1): ISO from CTD PMID:34142820
- Cfp (complement factor properdin): ISO from CTD PMID:34142820
- Clu (clusterin): ISO PMID:12036968
- Cops5 (COP9 signalosome subunit 5): ISO from CTD PMID:25811541
- Crp (C-reactive protein, pentraxin-related): ISO from CTD PMID:34142820
- Csf3 (colony stimulating factor 3 (granulocyte)): ISO from CTD PMID:11321886
- Ctnnb1 (catenin beta 1): ISO from CTD PMID:25811541
- Cul1 (cullin 1): ISO from CTD PMID:25811541
- Cul4a (cullin 4A): ISO from CTD PMID:25811541
- Derl1 (Der1-like domain family, member 1): ISO from CTD PMID:25811541
- Elmo1 (engulfment and cell motility 1): ISO from CTD PMID:25811541
- Ep300 (E1A binding protein p300): ISO from CTD PMID:25811541
- Fbxo6 (F-box protein 6): ISO from CTD PMID:25811541
- Gstm1 (glutathione S-transferase, mu 1): ISO PMID:28689274
- H2-Ab1 (histocompatibility 2, class II antigen A, beta 1): susceptibility, ISO PMID:8841298
- H2-M2 (histocompatibility 2, M region locus 2): ISO from CTD PMID:15057820 | susceptibility, ISO from OMIM
- H2-Q1 (histocompatibility 2, Q region locus 1): ISO from CTD; ISO from ClinVar PMID:25741868 | susceptibility, ISO from OMIM
- H2-Q4 (histocompatibility 2, Q region locus 4): ISO PMID:19018717 | susceptibility, ISO PMID:23692434
- Ifna2 (interferon alpha 2): ISO from CTD PMID:25811541
- Ifng (interferon gamma): ISO from CTD PMID:25811541
- Lbp (lipopolysaccharide binding protein): ISO from CTD PMID:34142820
- Lrg1 (leucine-rich alpha-2-glycoprotein 1): ISO from CTD PMID:34142820
- Mif (macrophage migration inhibitory factor (glycosylation-inhibiting factor)): ISO from CTD PMID:9372356
- Mir18 (microRNA 18): ISO from CTD PMID:34142820
- Nedd4 (neural precursor cell expressed, developmentally down-regulated 4): ISO from CTD PMID:25811541
- Nfkbiz (nuclear factor of kappa light polypeptide gene enhancer in B cells inhibitor, zeta): IAGP from MouseDO
- Nos2 (nitric oxide synthase 2, inducible): ISO from CTD PMID:10620138
- Nucb1 (nucleobindin 1): ISO from CTD PMID:25811541
- Orm1 (orosomucoid 1): ISO from CTD PMID:34142820
- Orm2 (orosomucoid 2): ISO from CTD PMID:34142820
- Parp1 (poly (ADP-ribose) polymerase family, member 1): ISO from CTD PMID:25811541
- Pml (promyelocytic leukemia): ISO from CTD PMID:25811541
- Pros1 (protein S (alpha)): ISO from CTD PMID:34142820
- Psmc5 (protease (prosome, macropain) 26S subunit, ATPase 5): ISO from CTD PMID:25811541
- Ptger3 (prostaglandin E receptor 3 (subtype EP3)): ISO from CTD PMID:21966456
- Ptgis (prostaglandin I2 (prostacyclin) synthase): ISO from CTD PMID:25811541
- Rb1 (RB transcriptional corepressor 1): ISO from CTD PMID:25811541
- Rbx1 (ring-box 1): ISO from CTD PMID:25811541
- Tnf (tumor necrosis factor): ISO PMID:9852250
- Vcp (valosin containing protein): ISO from CTD PMID:25811541
- Vwf (Von Willebrand factor): ISO from CTD PMID:34142820
